Organism: Caenorhabditis elegans
Source: Gene Ontology annotations
Aspect: molecular function
Evidence codes: IBA biological aspect of ancestor; IEA electronic annotation

Genes annotated directly: enables, IEA; IBA (5):
- tre-1 (Trehalase)
- tre-2 (Trehalase)
- tre-3 (Trehalase)
- tre-4 (Trehalase)
- tre-5 (Trehalase)

GO term: alpha,alpha-trehalase activity
Catalysis of the reaction: alpha,alpha-trehalose + H2O = 2 D-glucose.
Identifier: GO:0004555
Parent terms: is a trehalase activity
